angiosarcoma
Mus musculus, Rat Genome Database disease ontology annotations

A vascular cancer that derives from the cells that line the walls of blood vessels or lymphatic vessels.

Identifier: DOID:0001816
Synonyms: angiosarcomas; hemangiosarcoma; hemangiosarcomas
Parent terms: is a sarcoma; is a vascular cancer
Child terms with annotated genes: breast angiosarcoma (3)
Evidence codes: EXP inferred from experiment; IAGP association of genotype and phenotype; ISO sequence orthology

Genes annotated directly (21):
- Kcnn4 (potassium intermediate/small conductance calcium-activated channel, subfamily N, member 4): ISO PMID:27531900 | ameliorates, ISO PMID:27531900
- Stat3 (signal transducer and activator of transcription 3): ISO PMID:18700251
- Kras (Kras proto-oncogene, GTPase): ISO from CTD PMID:10930038
- Kdr (kinase insert domain protein receptor): ISO from CTD PMID:17569031
- Gja4 (gap junction protein, alpha 4): ISO from CTD PMID:17569031
- Tek (TEK receptor tyrosine kinase): ISO from CTD PMID:17569031
- Angpt2 (angiopoietin 2): ISO from CTD PMID:17569031
- Csf3 (colony stimulating factor 3 (granulocyte)): ISO from CTD PMID:9774950
- Med12 (mediator complex subunit 12): ISO from ClinVar PMID:21868628
- Ctnnb1 (catenin beta 1): ISO from CTD PMID:13678655
- Hras (Hras proto-oncogene, GTPase): ISO from CTD PMID:10930038
- Ccnd1 (cyclin D1): ISO from CTD PMID:17569031
- Jun (Jun proto-oncogene, AP-1 transcription factor subunit): ISO from CTD PMID:17569031
- Trp53 (transformation related protein 53): EXP from CTD PMID:10930038; IAGP PMID:26440310; ISO from CTD PMID:10626228
- Col18a1 (collagen, type XVIII, alpha 1): ISO from CTD PMID:17569031
- Ptprb (protein tyrosine phosphatase receptor type B): ISO from CTD PMID:24633157; ISO PMID:24633157; ISO PMID:26440310
- Flt1 (FMS-like tyrosine kinase 1): ISO from CTD PMID:17569031
- Myc (Myc proto-oncogene, bHLH transcription factor): ISO from CTD PMID:17569031; ISO PMID:26440310
- Plcg1 (phospholipase C, gamma 1): ISO from CTD PMID:24633157
- Vegfa (vascular endothelial growth factor A): ISO from CTD PMID:17569031
- Vegfc (vascular endothelial growth factor C): ISO from CTD PMID:17569031

Further genes annotated to more specific terms (1):
Pik3ca
